MP_INCREASED_FETAL_CARDIOMYOCYTE_PROLIFERATION
Mus musculus, MSigDB 2026.2.Mm, Mammalian Phenotype Ontology

increase in the ability of the differentiating cardiac muscle cell population to undergo expansion by cell division

Exact source: MP:0011394

Members (12):
- Jarid2 (jumonji and AT-rich interaction domain containing 2)
- Chd4 (chromodomain helicase DNA binding protein 4)
- Cxadr (coxsackie virus and adenovirus receptor)
- Mapk11 (mitogen-activated protein kinase 11)
- Sos1 (SOS Ras/Rac guanine nucleotide exchange factor 1)
- Gbe1 (1,4-alpha-glucan branching enzyme 1)
- Shroom3 (shroom family member 3)
- Slc39a8 (solute carrier family 39 (metal ion transporter), member 8)
- Hdac2 (histone deacetylase 2)
- Abl1 (Abl proto-oncogene 1, non-receptor tyrosine kinase)
- Igf2 (insulin-like growth factor 2)
- Adam17 (a disintegrin and metallopeptidase domain 17)
